Gene list: synaptic vesicle endocytosis (GO:0048488)
Species: Danio rerio
Database: FishEnrichr library GO Biological Process 2018
Set type: genes annotated to a Gene Ontology biological process

Genes (14):
- dnajc6 (DnaJ heat shock protein family (Hsp40) member C6)
- dnm1b (dynamin 1b)
- syt5b (synaptotagmin Vb)
- syt5a (synaptotagmin Va)
- dnm2a (dynamin 2a)
- syt1b (synaptotagmin Ib)
- si:ch211-233a24
- fcho2 (FCH and mu domain containing endocytic adaptor 2)
- dnm3a (dynamin 3a)
- syt2a (synaptotagmin IIa)
- ophn1 (oligophrenin 1)
- syt1a (synaptotagmin Ia)
- syt8 (synaptotagmin VIII)
- dnm1a (dynamin 1a)
